Gene set: TG(22:5(4Z,7Z,10Z,13Z,16Z)/22:6(4Z,7Z,10Z,13Z,16Z,19Z)/22:6(4Z,7Z,10Z,13Z,16Z,19Z))
Species: Homo sapiens
Database: Harmonizome dataset HMDB Metabolites of Enzymes
Link: http://www.hmdb.ca/metabolites/HMDB55139
Set type: metabolite
Association: protein-metabolite associations by manual literature curation
Measurement: association by literature curation

Genes (34):
- LPL (lipoprotein lipase)
- APOA4 (apolipoprotein A4)
- PNLIPRP1 (pancreatic lipase related protein 1)
- APOB (apolipoprotein B)
- PNPLA3 (patatin like domain 3, 1-acylglycerol-3-phosphate O-acyltransferase)
- DGAT2 (diacylglycerol O-acyltransferase 2)
- CPT1B (carnitine palmitoyltransferase 1B)
- APOA1 (apolipoprotein A1)
- APOC3 (apolipoprotein C3)
- LIPG (lipase G, endothelial type)
- MGLL (monoglyceride lipase)
- CES1 (carboxylesterase 1)
- LIPF (lipase F, gastric type)
- CETP (cholesteryl ester transfer protein)
- CEL (carboxyl ester lipase)
- MOGAT2 (monoacylglycerol O-acyltransferase 2)
- LIPE (lipase E, hormone sensitive type)
- MOGAT3 (monoacylglycerol O-acyltransferase 3)
- MOGAT1 (monoacylglycerol O-acyltransferase 1)
- APOE (apolipoprotein E)
- LIPA (lipase A, lysosomal acid type)
- PNLIP (pancreatic lipase)
- SLC27A1 (solute carrier family 27 member 1)
- PNLIPRP2 (pancreatic lipase related protein 2 (gene/pseudogene))
- PNPLA4 (patatin like domain 4, phospholipase and triacylglycerol lipase)
- LIPC (lipase C, hepatic type)
- CPT2 (carnitine palmitoyltransferase 2)
- P4HB (prolyl 4-hydroxylase subunit beta)
- PLB1 (phospholipase B1)
- CPT1A (carnitine palmitoyltransferase 1A)
- DGAT1 (diacylglycerol O-acyltransferase 1)
- CD36 (CD36 molecule (CD36 blood group))
- APOA5 (apolipoprotein A5)
- MTTP (microsomal triglyceride transfer protein)
